Organism: Homo sapiens
Source: Human Phenotype Ontology gene annotations

Genes with this phenotype in their diseases (3):
- MYF5 (myogenic factor 5): ophthalmoplegia, external, with rib and vertebral anomalies (OMIM:618155, 3/5)
- UBR5 (ubiquitin protein ligase E3 component n-recognin 5): neurodevelopmental disorder with speech delay and behavioral abnormalities (OMIM:621372, 1/1)
- PHOX2A (paired like homeobox 2A): fibrosis of extraocular muscles, congenital, 2 (OMIM:602078)

Phenotype: Hypotropia
A form of manifest strabismus (heterotropia) in which one eye is deviated downwards when both eyes are open.
Identifier: HP:0025584
Parent terms: is a Hypodeviation; is a Heterotropia
